LEMD2 (Homo sapiens): relations recorded in MSigDB transcription factor motif sets

LEMD2 has its expression controlled by CBFA2T2; CBFA2T3; CEBPA; CEBPB; FOXA1; FOXJ2; HLF; MAX; MYC; PAX4; REPIN1; RUNX2; SP1.